# M14.64 Cell cycle

Organism: Homo sapiens
Source: BloodGen3 blood transcription modules
Method: co-expression across 16 blood transcriptome conditions

Genes (16):
ADA, ECI2, ZBTB4, GPBAR1, TLR7, MRPL24, MPHOSPH10, BZW2, LRIG1, CXXC5, IL32, VARS1, TMEM109, TBC1D9, PEBP1, DDX24

Module aggregate: A1
